GO term: regulation of TORC1 signaling
Species: Gallus gallus
Database: Gene Ontology annotations
Description: Any process that modulates the frequency, rate or extent of TORC1 signaling.
Identifier: GO:1903432
Synonyms: regulation of TORC1 signal transduction
Parent terms: is a regulation of TOR signaling
Regulates: regulates TORC1 signaling
Child terms with annotated genes: negative regulation of TORC1 signaling (30); positive regulation of TORC1 signaling (39)
Aspect: biological process
Evidence codes: IBA biological aspect of ancestor; IEA electronic annotation; ISS sequence or structural similarity

Genes annotated directly (2):
- BMT2 (base methyltransferase of 25S rRNA 2 homolog): involved in, ISS; IEA
- C9orf72 (C9orf72-SMCR8 complex subunit homolog): involved in, IBA; IEA

Genes annotated directly: involved in, IEA (6):
CTNS, DGKQ, DYRK3, KICS2, SESN2, SMCR8

Further genes annotated to more specific terms (63):
A0A8V1AFM6, ATM, ATP6V0C, ATP6V0D1, ATP6V1A, ATP6V1D, ATXN3, CLEC16A, CUL3, DEPDC5, DEPTOR, EP300, FLCN, FNIP1, FNIP2, GATSL2, GATSL3, GPR137B, GPR137C, GPR155, IFT27, ITFG2, KLHL22, KPTN, LAMTOR1,
LAMTOR3, LARS, LOC419242, MIOS, NLK, NPC1, NPRL3, OGT, OTUB1, OTUD7B, PIM1, PRKAA2, PTK6, RBX1, RNF152, RPS6KB1, RRAGC, RRAGD, SEH1L, SESN1, SESN3, SESN4, SIRT1, SRC, STAMBPL1,
STK11, SZT2, TBC1D7, TMEM173, TSC2, UBE3A, USP4, USP6, WAC, WDR24, WDR59, YWHAG, YWHAZ
